GOBP_RESPONSE_TO_OSMOTIC_STRESS
Mus musculus, MSigDB 2026.2.Mm, GO biological process

response to osmotic stress

Exact source: GO:0006970

Members (116):
Serpinb6d Anxa7 Akr1b1 Epo Tspo Mir29b-2 Xrcc6 Lrrc8c Itga2 Pappa2 Mir29c Lrrc8d Pck1 Scn7a Serpinb6b Mir434 Slc4a11 Akt1 Lrrc8a Capn3 Wnk1 Pkd2 Slc2a1 Cab39 Fxyd2
Slc12a2 Hnmt Ang Ptk2b Mir137 Nedd4l Clcn2 Mir9-1 Mir100 Letm1 Wnk3 Avp Agt Efhd1 Lrrc8e Scn2a Rac1 Zfp36l1 Casp3 Mylk Map7 Ninj1 Pdpk1 Plk3 Mir9-3
Mir99a Pycard Map2k7 Slc2a4 Ptgs2 Slc12a6 Stk39 Mknk1 Micu1 Mir204 Aqp5 Bdkrb2 Mapk13 Ryr1 Serpinb6a Agtr1a Cln3 Casp1 Ybx3 Trp53 Nlrp3 Oxsr1 Atf2 Mir451a Atp1a1
Vac14 Bad Hsp90aa1 Pdzd8 Tsc22d2 Serpinb6c Slc12a5 Usp15 Marveld3 Trpv3 Rptor Bax Mtor Slc12a1 Mlst8 Sst Slc25a23 Aqp1 Slco1b2 Mir7b Tsc22d3 Tifab Xrcc5 Vps13a Fbp1
Relb Rcsd1 Serpinb6e Dysf Mir30b Pkn1 Errfi1 Ddx3x Gypa Trpv4 Mir29b-1 Mlc1 Kmo Nlk Mir9-2 Kcnma1
